Organism: Canis lupus familiaris
Source: Gene Ontology annotations
Aspect: biological process
Evidence codes: IBA biological aspect of ancestor; IEA electronic annotation; ISS sequence or structural similarity

Genes annotated directly (1):
- GALC (galactosylceramidase): involved in, IEA; ISS; IBA

GO term: galactosylceramide catabolic process
The chemical reactions and pathways resulting in the breakdown of galactosylceramides, any compound formed by the replacement of the glycosidic hydroxyl group of a cyclic form of galactose by a ceramide group.
Identifier: GO:0006683
Synonyms: galactosylceramide breakdown; galactosylceramide catabolism; galactosylceramide degradation
Parent terms: is a galactosylceramide metabolic process; is a galactolipid catabolic process; is a glycosylceramide catabolic process
